HEY1 (hes related family bHLH transcription factor with YRPW motif 1)
Homo sapiens, ChEA3 tissue library, skin

Content: genes co-expressed with the factor in samples of this tissue

Co-expressed genes (300):
POU4F1 BARHL2 CDX2 NKX2-5 ZNF768 LBX1 E2F6P4 HOXD13 RHOXF1P3 MNX1 CRYGD HMX1 ZNF703 RADX PRDM13 AMOT CSNK1E RP6-24A23.6 RPRM PDX1 NUP62CL SPDYC GATA4 RPS2 FOXRED2
RP11-345F18.1 IRS4 ALKAL1 SHISA8 SPINK2 GBX1 HOXB9 SLAIN1 CDC7 GPR27 TAS2R2 RPS4X RNF138 ZNF503 EXO1 RPL39 BCOR CDC25A UTS2R FOXC1 NTMT2 DHFR USP1 HMGN1 RHOXF1P1
ZCCHC12 CALCB IGLVIVOR22-1 NKX3-2 ESX1 LRFN1 HAND1 CSPG5 RBM11 ABCC8 SCML1 CYP4F32P CDT1 RIPPLY2 SMIM45 PARP1 CEBPG SNAP91 SDE2 PDIA2 PPP1R8 GPC5 RAC3 H1-0 TOMM20
EMX1 HOXA5 RPL36A HES4 RBBP7 ASB12 P2RX2 COQ8A SOWAHA PDXP BEX2 RBBP4 CCDC117 PAGE4 NUP133 MAZ PRMT6 MST1 RASGEF1C RPRD1A EPHA7 MIEF1 CRHR1 CLEC4F CBY2
ATP6V0E2 NKX2-3 EMD PLS3 LIN9 TNMD ATF4 AP000936.1 MZT1 FBXL21P ANKRD34B RP13-346H10.2 C19orf81 DMRT3 GDI1 C1orf35 AC254560.1 CIMAP1D NKX2-2 MYO3A TAF5L FAM199X DIPK1B MDK NKX2-4
GSTM3P1 PYCR2 EEF1G PHF6 KCNJ4 KHDRBS1 LBR RNF40 C1QL4 RPA2 SERBP1 DTL YARS1 ZNF24 URAD HOXD10 SESN2 DCLRE1A ZBTB33 ATPAF1 PNMA8A HPCAL4 ZNF664 HBQ1 CKB
C2orf72 DOCK3 PAN2 PMAIP1 ST13 KRTAP19-1 RPL4 VARS2 PHF10 PRR14 FUZ KLHL14 SMC1A ZNF853 RFC5 NUP210 NT5C1A RPL24 BEX4 RP5-862P8.2 BP-2171C21.4 TRAV18 GSC FLT4 NKRF
ZNF711 ARF1 SIX2 HIRIP3 ISYNA1 NHLH2 PYGL SULT4A1 MYBL2 PVALB RRM2P3 MANEAL OBI1 HDAC1 RP11-415I12.2 HELT MST1P2 CALY TSC22D3 PRSS30P CHTOP GLO1 PODXL2 AK2 SEPHS2
NCAPG2 RRP1B DUSP9 MRPL37 ART5 FAM50A RPSA CRKL OR13Z2P PNCK B4GAT1 CCDC181 HAPLN2 ABCB10 ADAM11 MATCAP2 ADCK2 TIMCC CA8 HIC2 GALNT13 FBXL3 RP11-364B14.3 DONSON AGBL5
GPR180 RP11-761N21.2 GPRASP2 ADAMTS13 TMEM38B SERTM1 FEN1 NEMP1 KHK ADRA2C KCNJ8 RFC3 RPL41P2 FANCI LIG1 PABIR2 RPL29 GTPBP3 MDC1 MPI ASNS SCML2 NT5C3B MMD2 DADB-110M10.7
XXBAC-BPG32J3.19 GRK6 FANCD2 MAGT1 MAPK8IP2 ELP1 LUC7L2 HOXC4 PRRT4 DIS3 NUS1 HNRNPA1 CTB-52I2.4 PAGR1 DEAF1 DRD5P1 HTATSF1 RBM26 NUP205 VBP1 PHGDH RFC2 GPC3 ECEL1 WDR6
RPL9 REEP1 ABCA3 NUCKS1 MRFAP1 MTARC1 PYGO2 NEK9 HPRT1 NEFM TMUB1 COX8C GLA ERI2 PABPN1 SRP9 HMGB2 EPHA6 NKX6-1 RHEB HS6ST2 YTHDF2 TSPAN3 H3-3A HDAC2
